protein adenylylhydrolase activity
Rattus norvegicus, Gene Ontology annotations

Catalysis of the reaction: adenylyl-protein+ H2O = adenylate + protein; mediates the removal of an adenylyl (adenosine 5'-monophosphate; AMP group) from specific residues of target proteins.

Identifier: GO:0044603
Synonyms: protein deAMPylase activity; protein deAMPylation activity
Parent terms: is a phosphoric diester hydrolase activity; is a catalytic activity, acting on a protein
Aspect: molecular function
Evidence codes: IBA biological aspect of ancestor; IEA electronic annotation; ISO sequence orthology; ISS sequence or structural similarity

Genes annotated directly (1):
- Ficd (FIC domain protein adenylyltransferase): enables, ISS; IBA; IEA; ISO
